GO term: positive regulation of triglyceride storage
Species: Sus scrofa
Database: Gene Ontology annotations
Description: Any process that increases the rate, frequency or extent of sequestering of triglyceride. Triglyceride sequestration is the process of binding or confining any triester of glycerol such that it is separated from other components of a biological system.
Identifier: GO:0010890
Synonyms: positive regulation of sequestering of triacylglycerol; positive regulation of sequestering of triglyceride; positive regulation of triglyceride sequestration
Parent terms: is a positive regulation of lipid storage; is a regulation of triglyceride storage
Regulates: positively regulates triglyceride storage
Aspect: biological process
Evidence codes: IBA biological aspect of ancestor

Genes annotated directly (3):
- PLIN2 (perilipin 2): involved in, IBA
- PLIN3 (perilipin 3): involved in, IBA
- PLIN5 (perilipin 5): involved in, IBA
